Organism: Rattus norvegicus
Source: miEAA, GO Annotations indirect mature

microRNAs (4):
- rno-miR-125a-3p
- rno-miR-125a-5p
- rno-miR-30a-5p
- rno-miR-455-5p

microRNA set: lipid transport (GO:0006869)
